Organism: Homo sapiens
Source: ChEA3 tissue library, fibroblast
Content: genes co-expressed with the factor in samples of this tissue

Co-expressed genes (300):
CECR2, FHIP1A, FAM169A, LIN28A, TRIM71, CXADR, LIN28B, P2RY1, GRID2, TC2N, SALL4, ADGRV1, SALL2, RP11-255H23.2, IGF2BP1, CCDC88C, TET1, ZFP42, ESRP1, USP44, BEND4, ZNF525, BNIP3P9, JARID2, MDN1,
SINHCAF, ZNF121, PRKCQ, F11R, WNK3, CRIP3, ACVR2B, SEPHS1, AIF1L, KDM6A, L1TD1, STK26, NANOG, LCK, PLA2G3, VWDE, TTC9, KIF21B, CD24, MYCN, SEMA6A, N4BP3, GABRB3, GCNT2, PHC1,
PIM2, KLKB1, ADD2, STRBP, CRIPTO, AASS, RP5-862P8.2, TUBB2B, JADE1, CHD7, RIMS4, ZNF678, KDF1, TUNAR, SORL1, JMJD1C, TRIM24, CGNL1, CAMKV, MAL2, VASH2, POU2F1, POLR3G, RCC2, HTR7,
NLN, PROKR1, IL17RD, CBX2, IQGAP2, NR6A1, HOOK1, GPRIN2, PROM1, FGFR2, TMEM125, SET, FZD3, SNRPN, PPP1R16B, ENTREP1, AP1M2, ARFGEF3, CACNA1B, DENND1C, NKAIN1, AFDN, VRTN, CORO2A, IGSF21,
RIMS3, HSP90AB1, COBL, MAP7, DGKK, GLDC, SLC7A3, HMGCR, CTD-2561J22.2, TDRP, RAB11FIP4, USP28, KLHDC7A, DCP2, RP11-313J2.1, PHF21B, KLHL23, GRK3, PDE7A, KDM1A, NUP205, CBLC, EPHA1, TEX15, PRKX,
PREX2, PALD1, RP11-520B13.8, DNMT3B, JPH1, PHLPP1, AQP4, USP9X, DUSP16, TAFA4, RBM47, PRSS45P, TMEM151B, MTRNR2L11, HMGB3, IGF2BP3, RP11-554D14.2, MED12L, NLGN4X, FNBP1L, KCNG3, KCNK5, SCG3, GRB7, MBTD1,
RESF1, CCND2, TAF4B, PNMA3, LRBA, LRATD2, EPB41L4B, CHST4, ZNF462, FHDC1, WSCD1, ARID3B, SYT6, FGFBP3, INPP5F, LRRN1, EPB41, PAIP2B, N4BP2, CCNB1IP1, CCDC141, RAB19, KIRREL2, ACACA, TERF1,
MAP3K9, CNMD, ANKRD18CP, SMARCC1, PLEKHG4B, RCOR2, MYO5C, HELLS, LONRF1, ZNF850, UNC13A, SOX13, ADCY2, ZNF204P, TENT5B, LIG3, ALMS1, GALNT17, ANAPC1, H1-3, GLS2, LRP8, ZNF93, H2BC14, ARHGAP19,
PPM1H, PSIP1, PAICS, RASL11B, HTR2C, ZNF398, CDH3, PLCH1, PAWR, KDR, EPCAM, PCDH11X, NPM1, ZDHHC22, PAK1, NLRP2, RYR2, IGSF9B, UGP2, HSPD1, CNOT1, FGFR4, GABRQ, PPM1B, NBEAL2,
GRIP1, CHML, G3BP1, YBX2, RP5-1155K23.4, KCNQ2, PDZD4, CALB1, ZNF43, NKX1-2, CUX2, GABRA5, FGF19, AGPAT5, PRKCB, ZNF423, ANOS1, SPINT1, NELL2, CDH1, PROK2, RP11-168P6.2, CRMP1, LLGL2, CBS,
PTPRZ1, GRHL2, ZIC2, SYT2, PCDH1, PCDHA11, CALN1, AK4, ORC1, RPS6KA1, CYYR1, NUDT10, DSG2, TICRR, CRYBG2, PDE9A, MEX3A, UNC5D, BEND3, CARD11, PLEKHH1, APELA, PTBP3, ZNF107, UGT3A2,
LRRC8B, BNIP3P17, PROKR2, HSD17B4, IGDCC3, NSUN7, CLDN7, BUB1B, CLDN6, NASP, RP11-368M16.5, FABP6, DNA2, PLP1, HLA-DPB2, FAM220CP, WNK2, SEMA4D, NIPSNAP1, GPR19, CGN, SYT4, PRDM14, FREM2, AGTPBP1

Transcription factor: ZNF732 (zinc finger protein 732)
